Organism: Homo sapiens
Source: Enrichr library CellMarker 2024
Set type: marker genes of a cell type
Resource: http://bio-bigdata.hrbmu.edu.cn/CellMarker/

Genes (19):
- CD163 (CD163 molecule)
- STAT6 (signal transducer and activator of transcription 6)
- CX3CR1 (C-X3-C motif chemokine receptor 1)
- CD14 (CD14 molecule)
- CD68 (CD68 molecule)
- IL10 (interleukin 10)
- MSR1 (macrophage scavenger receptor 1)
- VSIG4 (V-set and immunoglobulin domain containing 4)
- IL4R (interleukin 4 receptor)
- CSF1R (colony stimulating factor 1 receptor)
- SIGLEC1 (sialic acid binding Ig like lectin 1)
- CXCR4 (C-X-C motif chemokine receptor 4)
- MRC1 (mannose receptor C-type 1)
- IRF4 (interferon regulatory factor 4)
- CLEC10A (C-type lectin domain containing 10A)
- CD209 (CD209 molecule)
- CXCR1 (C-X-C motif chemokine receptor 1)
- CCR2 (C-C motif chemokine receptor 2)
- MARCO (macrophage receptor with collagenous structure)

Set: M2 Macrophage Undefined Human
